GO term: T cell lineage commitment
Species: Sus scrofa
Database: Gene Ontology annotations
Description: The process in which a lymphoid progenitor cell becomes committed to becoming any type of T cell.
Identifier: GO:0002360
Synonyms: T lymphocyte lineage commitment; T-cell lineage commitment; T-lymphocyte lineage commitment
Parent terms: is a cell fate commitment; part of T cell differentiation
Child terms with annotated genes: alpha-beta T cell lineage commitment (13); gamma-delta T cell lineage commitment (1); CD4-positive or CD8-positive, alpha-beta T cell lineage commitment (13)
Aspect: biological process
Evidence codes: IEA electronic annotation

Genes annotated directly (1):
- FOXN1 (forkhead box N1): involved in, IEA

Further genes annotated to more specific terms (15):
BATF, CTSV, IL6, IL6R, IRF4, LY9, MTOR, RHOA, SCART1, SHH, SLAMF6, SPN, STAT3, TBX21, TOX
